Organism: Escherichia coli K-12
Source: Gene Ontology annotations
Aspect: cellular component
Evidence codes: IPI physical interaction

Genes annotated directly (2):
- H-NS: part of, IPI PMID:15458420
- cnu (H-NS- and StpA-binding protein): part of, IPI PMID:15458420

GO term: H-NS-Cnu complex
A trimeric protein complex containing a H-NS homodimer and a Cnu monomer. In bacteria, this complex negatively regulates transcription of a range of genes.
Identifier: GO:0036411
Parent terms: is a transcription repressor complex
